# mesothoracic tibia

Organism: Drosophila melanogaster
Source: Alliance of Genome Resources curated wild-type expression

Segment of the mesothoracic leg. Proximally, it articulates with the femur and distally with the first tarsal segment.

Genes expressed here (1):
- grn (grain): (wandering third instar larval stage, RNA in situ) PMID:11044401

Further genes annotated to more specific terms (2):
NaCP60E dsx

Identifier: FBbt:00004687
Synonyms: T2 tibia
Parent terms: is a tibia; part of mesothoracic leg
Child terms with annotated genes: mesothoracic tibial trichoid sensillum (1); mesothoracic tibial sense organ (1)
